SPSB3
Homo sapiens, miEAA, NPInter mature

microRNAs (52):
- hsa-miR-205-5p
- hsa-miR-185-3p
- hsa-miR-379-3p
- hsa-miR-34a-3p
- hsa-miR-520d-5p
- hsa-miR-449a
- hsa-miR-4644
- hsa-miR-302b-3p
- hsa-miR-34c-5p
- hsa-miR-328-3p
- hsa-miR-520c-3p
- hsa-miR-342-3p
- hsa-miR-125a-3p
- hsa-miR-449b-3p
- hsa-miR-130b-3p
- hsa-miR-4295
- hsa-miR-520a-5p
- hsa-miR-186-3p
- hsa-miR-3184-3p
- hsa-miR-1249-3p
- hsa-miR-335-3p
- hsa-miR-130a-3p
- hsa-miR-301a-3p
- hsa-miR-28-3p
- hsa-miR-129-5p
- hsa-miR-224-5p
- hsa-miR-6893-3p
- hsa-miR-125b-5p
- hsa-miR-373-3p
- hsa-miR-302d-3p
- hsa-miR-3529-5p
- hsa-miR-520b-3p
- hsa-miR-372-3p
- hsa-miR-212-5p
- hsa-miR-302a-3p
- hsa-miR-503-3p
- hsa-miR-136-3p
- hsa-miR-301b-3p
- hsa-miR-6504-3p
- hsa-miR-4319
- hsa-miR-760
- hsa-miR-4306
- hsa-miR-129-2-3p
- hsa-miR-3666
- hsa-miR-665
- hsa-miR-223-3p
- hsa-miR-670-5p
- hsa-miR-103a-2-5p
- hsa-miR-302e
- hsa-miR-195-3p
- hsa-miR-454-3p
- hsa-miR-520e-3p
